positive regulation of eating behavior (GO:1904000)
Mus musculus, miEAA, GO Annotations indirect mature

microRNAs (5):
mmu-miR-188-5p, mmu-miR-99b-5p, mmu-miR-15a-5p, mmu-miR-666-3p, mmu-miR-370-3p
